mitochondrial complex IV deficiency nuclear type 7
Xenopus laevis, Alliance of Genome Resources disease annotations

A COX deficiency, benign infantile mitochondrial myopathy that has material basis in homozygous mutation in the COX6B1 gene on chromosome 19q13.12.

Identifier: DOID:0070494
Synonyms: MC4DN7
Parent terms: is a autosomal recessive disease; is a COX deficiency, benign infantile mitochondrial myopathy
Evidence codes: IEA electronic annotation

Associated genes (2):
- cox6b1.L (cytochrome c oxidase subunit VIb polypeptide 1 (ubiquitous) L homeolog): implicated via orthology, IEA based on COX6B1 (Hsa)
- cox6b1.S (cytochrome c oxidase subunit VIb polypeptide 1 (ubiquitous) S homeolog): implicated via orthology, IEA based on COX6B1 (Hsa)
